Set: PMC7299312-pgen.1008601.s017.xlsx-Normal DM DE association-Unnamed 9 DMPK
Species: Homo sapiens
Database: Enrichr library Rummagene kinases
Study: PMC7299312
Set type: gene sets mined from supplementary tables of open-access papers
Resource: https://rummagene.com/

Genes (63):
- ABCA3 (ATP binding cassette subfamily A member 3)
- ABCC12 (ATP binding cassette subfamily C member 12)
- ABCD4 (ATP binding cassette subfamily D member 4)
- ADARB2 (adenosine deaminase RNA specific B2 (inactive))
- AFF2 (ALF transcription elongation factor 2)
- ANPEP (alanyl aminopeptidase, membrane)
- ARHGEF10 (Rho guanine nucleotide exchange factor 10)
- ARHGEF12 (Rho guanine nucleotide exchange factor 12)
- BPIFA2 (BPI fold containing family A member 2)
- CACNA1C (calcium voltage-gated channel subunit alpha1 C)
- CHN1 (chimerin 1)
- COX7B2 (cytochrome c oxidase subunit 7B2)
- DNAH3 (dynein axonemal heavy chain 3)
- DNAH9 (dynein axonemal heavy chain 9)
- DYNC1LI1 (dynein cytoplasmic 1 light intermediate chain 1)
- EBAG9 (estrogen receptor binding site associated antigen 9)
- EFCAB3 (EF-hand calcium binding domain 3)
- EP400 (E1A binding protein p400)
- FGD4 (FYVE, RhoGEF and PH domain containing 4)
- FSHR (follicle stimulating hormone receptor)
- GMDS (GDP-mannose 4,6-dehydratase)
- GUCY2F (guanylate cyclase 2F, retinal)
- HMGXB4 (HMG-box containing 4)
- HTRA1 (HtrA serine peptidase 1)
- IL5RA (interleukin 5 receptor subunit alpha)
- IQSEC3 (IQ motif and Sec7 domain ArfGEF 3)
- KHDRBS2 (KH RNA binding domain containing, signal transduction associated 2)
- KIRREL3 (kirre like nephrin family adhesion molecule 3)
- L3MBTL1 (L3MBTL histone methyl-lysine binding protein 1)
- LGI1 (leucine rich glioma inactivated 1)
- LPCAT1 (lysophosphatidylcholine acyltransferase 1)
- LRRK1 (leucine rich repeat kinase 1)
- MAML2 (mastermind like transcriptional coactivator 2)
- MBTPS2 (membrane bound transcription factor peptidase, site 2)
- MOB4 (MOB family member 4, phocein)
- MROH9 (maestro heat like repeat family member 9)
- MYH14 (myosin heavy chain 14)
- NALCN (sodium leak channel, non-selective)
- NELL2 (neural EGFL like 2)
- NEURL1 (neuralized E3 ubiquitin protein ligase 1)
- NRAP (nebulin related anchoring protein)
- NSDHL (NAD(P) dependent 3-beta-hydroxysteroid dehydrogenase NSDHL)
- PALLD (palladin, cytoskeletal associated protein)
- PITRM1 (pitrilysin metallopeptidase 1)
- PLEC (plectin)
- PNCK (pregnancy up-regulated nonubiquitous CaM kinase)
- POLR1A (RNA polymerase I subunit A)
- PPM1D (protein phosphatase, Mg2+/Mn2+ dependent 1D)
- RPS6KA3 (ribosomal protein S6 kinase A3)
- RPTOR (regulatory associated protein of MTOR complex 1)
- SELENBP1 (selenium binding protein 1)
- SEZ6L (seizure related 6 homolog like)
- SFT2D2 (SFT2 domain containing 2)
- SHCBP1L (SHC binding and spindle associated 1 like)
- SLC10A7 (solute carrier family 10 member 7)
- SNTG1 (syntrophin gamma 1)
- SUMF1 (sulfatase modifying factor 1)
- THADA (THADA armadillo repeat containing)
- TMBIM4 (transmembrane BAX inhibitor motif containing 4)
- TMEM243 (transmembrane protein 243)
- TMEM67 (transmembrane protein 67)
- TRPV1 (transient receptor potential cation channel subfamily V member 1)
- USP20 (ubiquitin specific peptidase 20)
